Organism: Homo sapiens
Source: Harmonizome dataset GDSC Cell Line Gene Expression Profiles
Set type: cell line
Association: gene-cell line associations by differential expression of gene across cell lines
Measurement: gene expression by microarray

High expression (272):
VPS52, KLHL9, RING1, RECK, TCF21, SVEP1, TRAM2, RXRB, CORO2B, LPIN1, LOC399491, FAM107A, LTBP4, ADGRE5, TMEM80, QSOX1, LHFPL6, SNCB, FTO, SNRPC, MYOC, ATP2A2, PSIP1, CLCC1, LRP1,
CLTA, MFAP2, MMP2, CDC5L, SLC39A7, PITX1, TNS2, GRINA, PSME3IP1, RASL12, CCKAR, BNC2, SNAPC3, PLEC, TESK1, TLN1, DCUN1D4, CSF1, EEF1D, GUK1, NAPA, LAMA2, OLFML2A, RNH1, RBPJ,
PPID, IL11RA, ARL2BP, BRD2, COL3A1, STX4, MEGF6, ADAMTS8, SGCB, GSDMD, HSP90AB1, ETFDH, MUSK, PDGFRA, KAZALD1, GFUS, NAV1, COL14A1, WDR46, CYB5R3, NPR2, GSTM2, TRIOBP, FBN1, SFXN3,
IL7, TAF11, MXRA8, EPB41L2, FGF7, KLHL41, OGFOD1, FGF18, PCOTH, JCAD, PKNOX2, TSPAN4, EFHC1, NAAA, NFIX, FOXF1, CCDC102B, ST3GAL1, JRK, CREB5, RAMP1, PDPN, GLO1, PLPP3, COPZ2,
NFIB, IL4R, FIP1L1, AMFR, HACL2, PLSCR4, CTSB, DMPK, EBAG9, MPG, LIN37, TPM2, TPM4, SVIL, PKD1, PLPPR2, RGS3, CD81, PSMB8, ASS1, SERINC3, CDIPT, STX10, PKIG, ABCA8,
LMNA, GSTM1, ZNF623, WDR5B, IFI35, ARHGAP24, TNXB, PLEKHF1, EXT1, EMILIN1, PUF60, SORBS3, RGL2, SLC49A3, BMPER, POLR2C, ZFHX4, SEC61A1, CREB3, ASAP1-IT1, WNT5B, CANX, COPA, RPS6KA2, ZIC1,
CSNK1A1, LOXL1, PRKCSH, FGFR4, RAD23A, AMPD3, MVP, AMPD2, KLC1, RCN3, LIMS2, IFT122, BGLAP, AHCYL1, ZNF668, TAP1, KCNJ2, ZNF20, PIEZO2, NCDN, CALCOCO1, GOLGA3, ATP6V1A, ITGBL1, BST2,
EFEMP2, HSD17B2, RTN4, ERCC1, THBS2, PFDN6, RHBDF1, SNX9, CAT, NECTIN1, FKBP10, IFITM3, GNAI3, SHISAL1, EPHX1, IFIT5, SEMA5A, STAG1, DRC4, RDH5, RRAGA, COL1A2, SGCG, FYCO1, DEGS1,
CHIC2, DENND2A, PRSS12, RUSC2, ATP2B4, STAT1, SEC22A, DCHS1, ADCY9, KCNB1, PDLIM2, TPRA1, UBN1, MGAT1, SYDE1, SERPINI1, DDX49, HDAC5, APLP2, MX1, ARID5B, OPLAH, SEPTIN9, RCAN2, PREPL,
COL6A3, GET3, OSR2, FGFR1, FPR3, TSPO, PLA2G4C, VKORC1, COL5A2, TXNRD3, ARHGAP1, COPE, ECM1, FARP1, DCN, ECSIT, NLGN4Y, EIF3G, CD63, MPDZ, GCDH, YJU2B, DVL3, KRTAP5-8, GBX2,
PDGFRB, CLK4, TSPAN9, DDR2, SLC16A8, MAT2A, TAPBP, MYH13, SERPINH1, ATP2B1, NDUFB7, DKK3, BARX1, POLDIP3, TNNC2, IFI6, AEBP1, HSPB7, MATN4, HGF, GK2, RBL2

Low expression (206):
FASTKD5, KDM5C, CHST7, BTD, POLR3F, DTX2P1-UPK3BP1-PMS2P11, ACTR6, LSM8, GCH1, ZBTB14, ZNF195, ZBED4, SCD5, UPF3B, BAZ1A, SLC25A5, ZNF250, NKRF, RPH3A, AREL1, RAB26, RAB23, HNMT, MUM1, FAM234B,
SLC25A40, TDP1, ZBTB6, PLAGL2, SUPT7L, TNK1, GUF1, FASTKD2, NEU3, LLGL2, CSTF2, HPRT1, H2AZ1, EMC8, TP53, DBF4, PGK1, SGTA, TRPC3, PPA2, SHPK, MED14, POT1, OR12D2, ZNF212,
ANAPC10, ZNF7, ALAS1, JPT1, PTP4A1, MFNG, SS18L2, RAP2C, PMS2P3, TAS2R4, NUP153, PIGH, FBXL6, CEP76, PRKX, ZNF107, MYH14, KRT6B, SRSF7, CHRNA5, CEACAM6, CYB5A, HPS5, MTMR12, ABHD3,
ZNF415, MTF2, AIFM1, UBL5, CYCS, R3HDM1, PSMC6, AKAP10, UBE2K, SPRR1A, DNAJC9, AKAP9, MARK3, NSG1, PPIF, SP2, CLP1, GPN3, HIF3A, ZNF140, MOSPD1, VPS33A, HMGB3, NDUFA1, TMEM38B,
NUP42, CLSTN3, BRIX1, TPMT, TYW1, LAS1L, IL2RG, SERPINB4, MKRN1, NUP205, CEP72, SNRPD1, TMEM131L, PTBP3, SMURF1, JARID2, EIF1B, SRPK1, CEACAM7, SMCHD1, GNG3, CCT6A, CCHCR1, PDK3, CXADR,
CENPN, RDH11, DUS4L, RPRD1A, TFAM, PPP4R3A, RPA3, CLASP2, CARTPT, MRPL39, MAD2L1BP, HMGN4, ITCH, QSER1, ZNF274, APOBEC2, IRF4, CHD7, PRMT5, ACADSB, CSTF3, KIF20B, SERPINI2, SNRPB, PSMA3,
PTPRCAP, MGC12488, CDC14A, SAV1, SPTBN2, SINHCAF, METAP1, FBXL5, AQR, BHLHE41, INCENP, NAE1, CREB1, APOBEC3A, BYSL, HCG4, PMS2P1, PPP2R5E, ERMP1, CCDC69, KCNK2, CCDC51, SP4, PIGA, PATJ,
CBX8, STOML2, CNDP2, EVPL, SPAM1, ZDHHC11, ZNF365, UBE2NL, KIAA1654, HSPA14, MED21, DSCAM, TSKS, RCE1, MKLN1, ELP4, DNAJC2, RNF5, SSBP1, PPP2R5C, SLCO1B3, ABT1, NIF3L1, IER5, BTN2A1,
KDM3A, AFF1, NDUFA5, ZCCHC4, HPN, KLHL18

Set: MG-63
